Organism: Homo sapiens
Source: Harmonizome dataset GO Biological Process Annotations 2025
Set type: biological process
Association: gene-biological process associations from curated gene annotations
Measurement: association by literature curation

Genes (7):
AGRP, BRS3, CARTPT, GHRL, GHSR, LEP, NPY

Gene set: adult feeding behavior
Feeding behavior in a fully developed and mature organism. (Gene Ontology, GO_0008343)
Link: http://amigo.geneontology.org/amigo/term/GO:0008343
